Organism: Homo sapiens
Source: miEAA, HMDD precursor

microRNAs (3):
- hsa-mir-155
- hsa-mir-15a
- hsa-mir-27a

microRNA set: Lymphoma, Extranodal NK-T-Cell
